# mitochondrial DNA depletion syndrome 13

Organism: Homo sapiens
Source: DISEASES (Jensen lab), knowledge channel; confidence from 1 to 5

A mitochondrial DNA depletion syndrome that is characterized by early infantile onset of encephalopathy, hypotonia, lactic acidosis, and severe global developmental delay, and has material basis in autosomal recessive inheritance of homozygous mutation in the F-box and leucine-rich repeat protein 4 gene on chromosome 6q16.

Genes annotated directly (1):
- FBXL4 (F-box and leucine rich repeat protein 4): confidence 5, MedlinePlus

Identifier: DOID:0080131
Synonyms: FBXL4 deficiency; FBXL4-related condition; FBXL4-related encephalomyopathic mitochondrial DNA depletion syndrome; mitochondrial DNA depletion syndrome 13 (encephalomyopathic type); MTDPS13
Parent terms: is a autosomal recessive disease; is a mitochondrial DNA depletion syndrome; is a mitochondrial encephalomyopathy
